# abnormal hippocampus region morphology

Organism: Mus musculus
Source: Mouse Genome Informatics, Mammalian Phenotype annotations of single-gene genotypes

any structural anomaly of a part or parts of the hippocampus that have a particular function

Genes whose perturbation gives this phenotype (1):
- Lef1 (lymphoid enhancer binding factor 1): Lef1<tm1Rug>/Lef1<tm1Rug> PMID:10631168

Further genes annotated to more specific terms (53):
- Abcb1a (ATP-binding cassette, sub-family B member 1A)
- Abi2 (abl interactor 2)
- Adcy3 (adenylate cyclase 3)
- Agtr2 (angiotensin II receptor, type 2)
- Arx (aristaless related homeobox)
- Atp6v0a1 (ATPase, H+ transporting, lysosomal V0 subunit A1)
- Atp6v1b2 (ATPase, H+ transporting, lysosomal V1 subunit B2)
- Brinp1 (bone morphogenic protein/retinoic acid inducible neural specific 1)
- C3 (complement component 3)
- Ca1 (carbonic anhydrase 1)
- Cav1 (caveolin 1, caveolae protein)
- Cd81 (CD81 antigen)
- Chmp2b (charged multivesicular body protein 2B)
- Clstn3 (calsyntenin 3)
- Dab1 (disabled 1)
- Dcx (doublecortin)
- Dpysl4 (dihydropyrimidinase-like 4)
- Eif4ebp2 (eukaryotic translation initiation factor 4E binding protein 2)
- Eml1 (echinoderm microtubule associated protein like 1)
- Gabbr2 (gamma-aminobutyric acid type B receptor subunit 2)
- Gabra5 (gamma-aminobutyric acid type A receptor subunit alpha 5)
- Gdi1 (GDP dissociation inhibitor 1)
- Gnptab (N-acetylglucosamine-1-phosphate transferase, alpha and beta subunits)
- Gria2 (glutamate receptor, ionotropic, AMPA2 (alpha 2))
- Hdac2 (histone deacetylase 2)
- Hld (hippocampal lamination defect)
- Lmx1a (LIM homeobox transcription factor 1 alpha)
- Man2b1 (mannosidase 2, alpha B1)
- Mapt (microtubule-associated protein tau)
- Mecp2 (methyl CpG binding protein 2)
- Ncam1 (neural cell adhesion molecule 1)
- Neurod1 (neurogenic differentiation 1)
- Nfib (nuclear factor I/B)
- Nfix (nuclear factor I/X)
- Npc1 (NPC intracellular cholesterol transporter 1)
- Prnp (prion protein)
- Ptpn6 (protein tyrosine phosphatase, non-receptor type 6)
- Reln (reelin)
- Rgs2 (regulator of G-protein signaling 2)
- Slc1a2 (solute carrier family 1 (glial high affinity glutamate transporter), member 2)
- Slc9a6 (solute carrier family 9 (sodium/hydrogen exchanger), member 6)
- Snap25 (synaptosomal-associated protein 25)
- Sox11 (SRY (sex determining region Y)-box 11)
- Ss18l1 (SS18, nBAF chromatin remodeling complex subunit like 1)
- Szt1
- Tlr3 (toll-like receptor 3)
- Tmem151b (transmembrane protein 151B)
- tmgc42
- Tnr (tenascin R)
- Trib2 (tribbles pseudokinase 2)
- Trp73 (transformation related protein 73)
- Tubg1 (tubulin, gamma 1)
- Zbtb20 (zinc finger and BTB domain containing 20)

Identifier: MP:0008262
Synonyms: abnormal hippocampal region morphology
Parent terms: is a abnormal hippocampus morphology
Child terms with annotated genes: abnormal hippocampus CA1 region morphology (29); abnormal hippocampus CA2 region morphology (6); abnormal hippocampus CA3 region morphology (22); abnormal hippocampus CA4 region morphology (4)
